Compounds and their targets, DGIdb
Organism: Homo sapiens

BENZYLACETONE: ALDH1A1 (DTC)
2-NITROANISOLE: ALDH1A1 (DTC)
ISOCYANATO-CYCLOHEXANE: ALDH1A1 (DTC)
GNF-PF-703: ALDH1A1 (DTC)
4-FORMYL-BENZOIC ACID: ALDH1A1 (DTC)
GNF-PF-5102: ALDH1A1 (DTC)
BUTANAL: ALDH1A1 (DTC)
ETHYL VANILLIN: ALDH1A1 (DTC)
5-DEMETHYLNOBILETIN: ALDH1A1 (DTC)
GNF-PF-4522: ALDH1A1 (DTC)
GARDENIN B: ALDH1A1 (DTC)
GNF-PF-3266: ALDH1A1 (DTC)
2-ETHOXYCARBONYL-2-ETHOXYOXALOYLOXYDIHYDROCHRYSIN DIMETHYL ETHER: ALDH1A1 (DTC)
LY-2183240: ALDH1A1 (DTC)
HYDRAZOBENZENE: ALDH1A1 (DTC)
DNDI1417943: ALDH1A1 (DTC)
TIOPRONIN: ALDH1A1 (DTC); ABCC1 (DTC)
N-(PHENETHYLCARBAMOTHIOYL)BENZAMIDE: ALDH1A1 (DTC); ALOX15B (DTC); ALOX12 (DTC)
BENZOPHENONE: ALDH1A1 (DTC); AR (DTC)
CINNAMIC ALDEHYDE: ALDH1A1 (DTC); AR (DTC)
SEMUSTINE: ALDH1A1 (DTC); BRCA1 (DTC)
SJ000039423: ALDH1A1 (DTC); BRCA1 (DTC)
MONASTROL: ALDH1A1 (DTC); CYP2C19 (DTC); CYP3A4 (DTC)
PARATHION: ALDH1A1 (DTC); CYP3A4 (DTC)
PIPERONYL BUTOXIDE: ALDH1A1 (DTC); CYP3A4 (DTC); TSHR (DTC)
METHYL 3-(2,5-DIHYDROXYPHENYL)ACRYLATE: ALDH1A1 (DTC); EHMT2 (DTC)
GNF-PF-2844: ALDH1A1 (DTC); EHMT2 (DTC)
SJ000007704: ALDH1A1 (DTC); EHMT2 (DTC)
TCMDC-125110: ALDH1A1 (DTC); EHMT2 (DTC)
CAMPHOR OIL: ALDH1A1 (DTC); ESR1 (DTC); TRPV1 (activator; GuideToPharmacology)
SODIUM NITRITE: ALDH1A1 (DTC); G6PD (FDA, PharmGKB); CYB5R3 (PharmGKB)
GNF-PF-52: ALDH1A1 (DTC); GFER (DTC)
DNDI1417759: ALDH1A1 (DTC); GMNN (DTC)
SJ000019194: ALDH1A1 (DTC); HPGD (DTC); CACNA1H (DTC)
DIALLYLDISULFIDE: ALDH1A1 (DTC); HPGD (DTC); VDR (DTC)
1,2,3,4,5,6-HEXABROMO-CYCLOHEXANE: ALDH1A1 (DTC); HSD17B10 (DTC)
CANDIDIN: ALDH1A1 (DTC); IDH1 (DTC)
BUSPIRONE HYDROCHLORIDE: ALDH1A1 (DTC); KCNH2 (DTC); HTR1A (agonist; ChEMBL)
P-HYDROXYCINNAMALDEHYDE: ALDH1A1 (DTC); KDM4E (DTC)
LY-83583: ALDH1A1 (DTC); MAPT (DTC)
